# S1P3 pathway

Organism: Mus musculus
Source: NCI-Nature Pathway Interaction Database, Enrichment Map gene sets
Note: members projected from human orthologs

Genes (25):
- Gnaq (guanine nucleotide binding protein, alpha q polypeptide)
- Mapk3 (mitogen-activated protein kinase 3)
- Flt1 (FMS-like tyrosine kinase 1)
- Gnaz (guanine nucleotide binding protein, alpha z subunit)
- Gnao1 (guanine nucleotide binding protein, alpha O)
- Cxcr4 (C-X-C motif chemokine receptor 4)
- Gna12 (guanine nucleotide binding protein, alpha 12)
- Src (src proto-oncogene, non-receptor tyrosine kinase)
- S1pr3 (sphingosine-1-phosphate receptor 3)
- Mapk1 (mitogen-activated protein kinase 1)
- Gnai3 (G protein subunit alpha i3)
- Pdgfb (platelet derived growth factor subunit B)
- Vegfa (vascular endothelial growth factor A)
- Akt3 (Akt serine/threonine kinase 3)
- Gnai1 (G protein subunit alpha i1)
- Gna13 (guanine nucleotide binding protein, alpha 13)
- Gna15 (guanine nucleotide binding protein, alpha 15)
- Akt1 (Akt serine/threonine kinase 1)
- Pdgfrb (platelet derived growth factor receptor, beta polypeptide)
- Gnai2 (G protein subunit alpha i2)
- Gna11 (guanine nucleotide binding protein, alpha 11)
- Rhoa (ras homolog family member A)
- Jak2 (Janus kinase 2)
- Gna14 (guanine nucleotide binding protein, alpha 14)
- Rac1 (Rac family small GTPase 1)
